negative regulation of phospholipase C-activating G protein-coupled receptor signaling pathway
Rattus norvegicus, Gene Ontology annotations

Any process that stops, prevents or reduces the frequency, rate or extent of phospholipase C-activating G protein-coupled receptor signaling pathway.

Identifier: GO:1900737
Synonyms: down regulation of G protein signaling, coupled to IP3 second messenger (phospholipase C activating); down regulation of G protein signalling, coupled to IP3 second messenger (phospholipase C activating); down regulation of G-protein coupled receptor signaling pathway coupled to IP3 second messenger; down regulation of G-protein signaling, coupled to IP3 second messenger (phospholipase C activating); down regulation of G-protein signalling, coupled to IP3 second messenger (phospholipase C activating); down regulation of phospholipase C-activating G-protein coupled receptor signaling pathway
Parent terms: is a negative regulation of G protein-coupled receptor signaling pathway; is a regulation of phospholipase C-activating G protein-coupled receptor signaling pathway
Regulates: negatively regulates phospholipase C-activating G protein-coupled receptor signaling pathway
Aspect: biological process
Evidence codes: IEA electronic annotation; ISO sequence orthology; ISS sequence or structural similarity

Genes annotated directly (2):
- Bicd1 (BICD cargo adaptor 1): involved in, ISO
- Inpp5a (inositol polyphosphate-5-phosphatase A): involved in, ISS; IEA; ISO
